# URYDR

Organism: Caenorhabditis elegans
Source: WormBase anatomy annotations

Neuron, presynaptic in ring, ending in head

Genes expressed here (16):
- dkf-2 (Serine/threonine-protein kinase dkf-2): WBPaper00035080
- eat-4 (Major facilitator superfamily (MFS) profile domain-containing protein;putative vesicular glutamate transporter eat-4): WBPaper00044482; WBPaper00060815
- egl-5 (Homeobox protein egl-5): WBPaper00040986
- exc-7 (RRM domain-containing protein): WBPaper00058767
- glr-1 (Glutamate receptor 1): WBPaper00004567; WBPaper00002308; WBPaper00002309; 1 more
- glr-4 (GLutamate Receptor family (AMPA)): WBPaper00004567; WBPaper00060815
- glr-5 (GLutamate Receptor family (AMPA)): WBPaper00004567
- lgc-53 (Neur_chan_memb domain-containing protein): WBPaper00050525
- lin-41 (Protein lin-41): WBPaper00061922
- pdfr-1 (Calcitonin receptor-like protein 1): WBPaper00041718
- ser-1 (G-protein coupled receptors family 1 profile domain-containing protein): WBPaper00029300
- tax-2 (Cyclic nucleotide-binding domain-containing protein): uncertain, WBPaper00060815
- tol-1 (TIR domain-containing protein): WBPaper00004692; WBPaper00048436; WBPaper00060815
- unc-47 (Vesicular GABA transporter): uncertain, WBPaper00050266
- unc-86 (Transcription factor unc-86): WBPaper00001357; WBPaper00060123; WBPaper00060815
- vab-3 (Paired box protein 6 homolog): WBPaper00044482

Genes expressed here: WBPaper00060123 (20):
ceh-100, ceh-18, ceh-21, ceh-30, ceh-32, ceh-38, ceh-39, ceh-41, ceh-44, ceh-48, ceh-58, ceh-63, ceh-74, ceh-82, ceh-88, ceh-89, lim-7, nsy-7, pros-1, zfh-2

Genes expressed here: WBPaper00060815 (7):
- acc-2 (Acetylcholine-gated chloride channel subunit acc-2)
- acr-5 (Acetylcholine receptor subunit alpha-type acr-5)
- dop-3 (Dopamine receptor 3)
- flp-8 (FMRF-Like Peptide)
- ocr-2 (Ion transport domain-containing protein)
- pdf-1 (Pigment dispersing factor homolog pdf-1)
- srh-15 (Serpentine Receptor, class H)

Identifier: WBbt:0004922
Parent terms: is a URY; is a head neuron; part of anterior ganglion (post)
